Organism: Danio rerio
Source: Gene Ontology annotations
Aspect: biological process
Evidence codes: IMP mutant phenotype

Genes annotated directly (3):
- foxf2b (forkhead box F2b): acts upstream of or within, IMP PMID:27068588
- pdgfba (platelet derived growth factor subunit Ba): acts upstream of or within, IMP PMID:34310924
- pdgfrb (platelet-derived growth factor receptor, beta polypeptide): acts upstream of or within, IMP PMID:34310924

GO term: vascular associated smooth muscle cell development
The process aimed at the progression of a vascular smooth muscle cell over time, from initial commitment of the cell to a specific fate, to the fully functional differentiated cell. A vascular smooth muscle cell is a non-striated, elongated, spindle-shaped cell found lining the blood vessels.
Identifier: GO:0097084
Synonyms: vascular smooth muscle cell development
Parent terms: is a muscle cell development; part of vascular associated smooth muscle cell differentiation
